microRNA: hsa-miR-6511b-3p
Species: Homo sapiens
Database: DIANA-TarBase v9

Targets supported by HITS-CLIP (61):
CCDC92, RSRC2, AKIRIN1, SATB1, ADH5, SNCA, PGK1, SOX10, SUPT5H, TMED8, PIP4P1, ZNF511-PRAP1, RSBN1, CBLL1, PARP2, HNRNPF, ATP5F1A, VEZT, ADD1, MYEF2, LTBP1, ATP6V1A, CHST2, TGFBR2, CCNDBP1,
ZNF511, IDI1, CNP, SUN1, CELSR2, SARS1, ENSG00000258465, MAGED1, ARHGEF7, MTMR7, AGO4, COL1A1, PREX2, PTPN1, B3GAT2, GPATCH2L, DLG2, ARFGEF3, P4HTM, PIK3CB, ZC3H18, PIGQ, ZMYM4, PSMD5, SIL1,
LIG4, PKP4, DCAF8, PHIP, BCL6, YPEL5, NCOA1, PRRC2B, MAP1B, OPTN, PTPRZ1
